Gene set: osteocalcin
Species: Homo sapiens
Database: Harmonizome dataset GeneRIF Biological Term Annotations
Set type: biological term
Association: gene-biological term associations from literature-supported statements describing functions of genes
Measurement: association by literature curation

Genes (55):
ESRRA, ESR1, TP53INP2, TWIST1, IGF1R, TNF, IGF1, HSPB1, VDR, INS, LEP, RUNX2, RETN, APOE, COL1A1, INHBA, RARRES1, IVL, IL6, PTH, BMP2, COL15A1, ADIPOQ, ALPL, TNFSF11,
VTN, PLCL1, NOS3, GGCX, GJA1, IL1A, SOST, ITLN1, TNFRSF11B, CSF3, VKORC1, KL, SP7, TWIST2, BGLAP, TNFAIP3, FABP4, FGFR2, SPP1, HSD11B1, MMP10, TERT, CALCA, HIF1A, PPARGC1A,
ATF4, LEPQTL1, HDAC2, XRCC6, AR
